Organism: Mus musculus
Source: miEAA, GO Annotations indirect mature

microRNAs (11):
mmu-miR-125b-1-3p mmu-miR-132-3p mmu-miR-182-5p mmu-miR-19b-3p mmu-miR-212-3p mmu-miR-216a-5p mmu-miR-223-3p mmu-miR-297a-5p mmu-miR-301b-3p mmu-miR-34a-3p mmu-miR-9-5p

microRNA set: antral ovarian follicle growth (GO:0001547)
